GO term: cerebellum structural organization
Species: Bos taurus
Database: Gene Ontology annotations
Description: The process that contributes to the act of creating the structural organization of the cerebellum. This process pertains to the physical shaping of a rudimentary structure. The cerebellum is the portion of the brain in the back of the head between the cerebrum and the pons. The cerebellum controls balance for walking and standing, modulates the force and range of movement and is involved in the learning of motor skills.
Identifier: GO:0021589
Synonyms: cerebellum structural organisation
Parent terms: is a anatomical structure arrangement; part of hindbrain structural organization; part of cerebellum morphogenesis
Aspect: biological process
Evidence codes: IEA electronic annotation

Genes annotated directly (1):
- HSPA5 (heat shock protein family A (Hsp70) member 5): involved in, IEA
